Organism: Homo sapiens
Source: Enrichr library OMIM Expanded
Set type: genes associated with a disease
Resource: http://www.omim.org/downloads

Genes (91):
IGF1R, RGS18, TFAP2A, CREBBP, STAT3, PPARA, CREB1, WDR62, LHCGR, HNF1B, DRD1, PLAG1, GNAS, CRHR1, APC, MCPH1, FOS, STIL, OPRD1, MEN1, TSHB, MYCN, CAV3, CSNK2A1, FUS,
KNL1, PPP2CA, THRA, ADCY2, CCND1, NCOR2, GNAQ, RELA, CTBP1, POU2F1, PTPN13, NR2F1, EP300, VIPR1, ARHGEF4, GIPC1, PTGIR, CGA, ADORA2A, PIK3R1, TSHR, AXIN2, HNF4A, CSNK2A2, IQGAP1,
CAV1, ASPM, CLAM, KPNA2, NHERF1, PTPRK, PTK2, DRD2, AHR, CXCR2, CDK5RAP2, ARNT, NHEJ1, SMAD1, CEBPA, HDAC2, AKAP13, CASK, SLC25A19, JAK1, ADCY5, CDX2, ADCY1, RBBP8, NFKB1,
CTNNB1, CEMPJ, LHB, ADRB2, JAK2, CDK1, EGFR, PRKACA, HMGA2, HSP90AA1, PTPRU, GNAI2, AIP, GTF2B, HNF1A, BUB1

Set: microcephaly
